Organism: Homo sapiens
Source: DoRothEA, low-confidence levels D and E
Confidence scale: A (highest, curated) to E (lowest, predicted from motifs or co-expression)

Confidence D, negative mode of regulation (8):
SIRT1 NOS3 ANKRD1 ATF5 ATF2 CEBPA ASNS SIRT2

Confidence D, positive mode of regulation (13):
- SLC38A2 (solute carrier family 38 member 2)
- TRIB3 (tribbles pseudokinase 3)
- CDK2 (cyclin dependent kinase 2)
- VEGFA (vascular endothelial growth factor A)
- CXCL8 (C-X-C motif chemokine ligand 8)
- MAP1LC3B (microtubule associated protein 1 light chain 3 beta)
- TNFRSF10B (TNF receptor superfamily member 10b)
- ATG5 (autophagy related 5)
- GIT1 (GIT ArfGAP 1)
- RTN3 (reticulon 3)
- TF (transferrin)
- MCL1 (MCL1 apoptosis regulator, BCL2 family member)
- IL6 (interleukin 6)

Transcription factor: DDIT3 (DNA damage inducible transcript 3)
